Organism: Homo sapiens
Source: DSigDB
Evidence: ChEMBL activity

Targets (4):
- CYP1A2 (cytochrome P450 family 1 subfamily A member 2)
- CYP2C19 (cytochrome P450 family 2 subfamily C member 19)
- CYP2C9 (cytochrome P450 family 2 subfamily C member 9)
- CYP2D6 (cytochrome P450 family 2 subfamily D member 6 (gene/pseudogene))

Compound: mestranol
